microRNA set: CACNA1E
Species: Homo sapiens
Database: miEAA, miRTarBase mature

microRNAs (13):
hsa-miR-106b-3p hsa-miR-1224-3p hsa-miR-30a-3p hsa-miR-30d-3p hsa-miR-30e-3p hsa-miR-335-3p hsa-miR-4286 hsa-miR-541-3p hsa-miR-5587-3p hsa-miR-605-5p hsa-miR-6815-3p hsa-miR-6840-5p hsa-miR-892b
